Opitz GBBB syndrome
Danio rerio, Alliance of Genome Resources disease annotations

A syndrome that is a congenital midline malformation syndrome that is characterized by hypertelorism, hypospadias, cleft lip/palate, laryngotracheoesophageal abnormalities, imperforate anus, developmental delay, and cardiac defects and that has material basis in mutation in the MID1 gene on chromosome Xp22.

Identifier: DOID:0080697
Synonyms: BBBG1; GBBB1; GBBB syndrome; hypertelorism-hypospadias sydrome; hypertelorism with esophageal abnormalities and hypospadias; hypertelorism with esophageal abnormality and hypospadias
Parent terms: is a X-linked recessive disease; is a hypospadias; is a cleft palate; is a Hypertelorism; is a Telecanthus
Evidence codes: IEA electronic annotation

Associated genes (2):
- mid1 (midline 1): implicated via orthology, IEA based on MID1 (Hsa), Mid1 (Mmu)
- trim9 (tripartite motif containing 9): implicated via orthology, IEA based on madd-2 (Cel)
